Organism: Homo sapiens
Source: Enrichr library BioPlex 2017
Set type: proteins that physically interact with the named protein or belong to its complex
Resource: http://bioplex.hms.harvard.edu/

Genes (10):
- ERP44 (endoplasmic reticulum protein 44)
- ZNF212 (zinc finger protein 212)
- DGCR8 (DGCR8 microprocessor complex subunit)
- RPSA (ribosomal protein SA)
- ZNF398 (zinc finger protein 398)
- VTN (vitronectin)
- ZBTB48 (zinc finger and BTB domain containing 48)
- RBM34 (RNA binding motif protein 34)
- WDR46 (WD repeat domain 46)
- ZC3HAV1 (zinc finger CCCH-type containing, antiviral 1)

Gene set: ZNF777
